MP_ABNORMAL_FORELIMB_ZEUGOPOD_MORPHOLOGY
Mus musculus, MSigDB 2026.2.Mm, Mammalian Phenotype Ontology

any structural anomaly of the distal elements of the forelimb including the radius and ulna

Exact source: MP:0003855

Members (106):
- Adamts10 (ADAM metallopeptidase with thrombospondin type 1 motif 10)
- Adamts17 (ADAM metallopeptidase with thrombospondin type 1 motif 17)
- Amer1 (APC membrane recruitment 1)
- Ano6 (anoctamin 6)
- Bmp5 (bone morphogenetic protein 5)
- Bpnt2 (3'(2'), 5'-bisphosphate nucleotidase 2)
- Cbs (cystathionine beta-synthase)
- Ccn2 (cellular communication network factor 2)
- Cdk20 (cyclin dependent kinase 20)
- Chkb (choline kinase beta)
- Cilk1 (ciliogenesis associated kinase 1)
- Col1a1 (collagen, type I, alpha 1)
- Col1a2 (collagen, type I, alpha 2)
- Col2a1 (collagen, type II, alpha 1)
- Col9a2 (collagen, type IX, alpha 2)
- Cpap (centrosome assembly and centriole elongation protein)
- Cyp27b1 (cytochrome P450, family 27, subfamily b, polypeptide 1)
- Cyp51 (cytochrome P450, family 51)
- Duoxa2 (dual oxidase maturation factor 2)
- Egr2 (early growth response 2)
- Esr1 (estrogen receptor 1 (alpha))
- Esr2 (estrogen receptor 2 (beta))
- Evc (EvC ciliary complex subunit 1)
- Evc2 (EvC ciliary complex subunit 2)
- Evx2 (even-skipped homeobox 2)
- Fbn1 (fibrillin 1)
- Fbn2 (fibrillin 2)
- Fgf10 (fibroblast growth factor 10)
- Fgf18 (fibroblast growth factor 18)
- Fgf3 (fibroblast growth factor 3)
- Fgf9 (fibroblast growth factor 9)
- Fgfr3 (fibroblast growth factor receptor 3)
- Flnb (filamin, beta)
- Fmn1 (formin 1)
- Foxc1 (forkhead box C1)
- Gdf5 (growth differentiation factor 5)
- Gli2 (GLI-Kruppel family member GLI2)
- Gli3 (GLI-Kruppel family member GLI3)
- Grem1 (gremlin 1, DAN family BMP antagonist)
- Hotair (HOX transcript antisense RNA (non-protein coding))
- Hoxa11 (homeobox A11)
- Hoxd11 (homeobox D11)
- Hoxd12 (homeobox D12)
- Hoxd13 (homeobox D13)
- Ifitm5 (interferon induced transmembrane protein 5)
- Ift172 (intraflagellar transport 172)
- Ift80 (intraflagellar transport 80)
- Ihh (Indian hedgehog)
- Il6st (interleukin 6 signal transducer)
- Inpp4b (inositol polyphosphate-4-phosphatase, type II)
- Islr (immunoglobulin superfamily containing leucine-rich repeat)
- Lgi4 (leucine-rich repeat LGI family, member 4)
- Lmx1b (LIM homeobox transcription factor 1 beta)
- Lnpk (lunapark, ER junction formation factor)
- Lrrk1 (leucine-rich repeat kinase 1)
- Ltbp1 (latent transforming growth factor beta binding protein 1)
- Morc2a (microrchidia 2A)
- Nabp2 (nucleic acid binding protein 2)
- Nipbl (NIPBL cohesin loading factor)
- Npr2 (natriuretic peptide receptor 2)
- Ofd1 (OFD1, centriole and centriolar satellite protein)
- Pappa2 (pappalysin 2)
- Pbxip1 (pre B cell leukemia transcription factor interacting protein 1)
- Pds5b (PDS5 cohesin associated factor B)
- Phex (phosphate regulating endopeptidase homolog, X-linked)
- Phospho1 (phosphatase, orphan 1)
- Pkd1 (polycystin 1, transient receptor potential channel interacting)
- Pkdcc (protein kinase domain containing, cytoplasmic)
- Postn (periostin, osteoblast specific factor)
- Prkg2 (protein kinase, cGMP-dependent, type II)
- Prrx1 (paired related homeobox 1)
- Pthlh (parathyroid hormone-like peptide)
- Rab23 (RAB23, member RAS oncogene family)
- Rdh10 (retinol dehydrogenase 10 (all-trans))
- Reck (reversion-inducing-cysteine-rich protein with kazal motifs)
- Ror2 (receptor tyrosine kinase-like orphan receptor 2)
- Rpl10a (ribosomal protein L10A)
- Rpl38 (ribosomal protein L38)
- Rspo2 (R-spondin 2)
- Runx2 (runt related transcription factor 2)
- Ryk (receptor-like tyrosine kinase)
- Sc5d (sterol-C5-desaturase)
- Sfn (stratifin)
- Sfrp2 (secreted frizzled-related protein 2)
- Shh (sonic hedgehog signaling molecule)
- Sik3 (SIK family kinase 3)
- Slc10a7 (solute carrier family 10 (sodium/bile acid cotransporter family), member 7)
- Slc29a4 (solute carrier family 29 (nucleoside transporters), member 4)
- Smpd3 (sphingomyelin phosphodiesterase 3, neutral)
- Socs2 (suppressor of cytokine signaling 2)
- Sox9 (SRY (sex determining region Y)-box 9)
- Sp8 (trans-acting transcription factor 8)
- Tbx15 (T-box 15)
- Tbx3 (T-box 3)
- Tent5a (terminal nucleotidyltransferase 5A)
- Tfap2a (transcription factor AP-2, alpha)
- Tgfb2 (transforming growth factor, beta 2)
- Thra (thyroid hormone receptor alpha)
- Tnni2 (troponin I, skeletal, fast 2)
- Tram2 (translocating chain-associating membrane protein 2)
- Trp63 (transformation related protein 63)
- Vkorc1 (vitamin K epoxide reductase complex, subunit 1)
- Wnt5a (WNT family member 5A)
- Wnt7a (WNT family member 7A)
- Xylt1 (xylosyltransferase 1)
- Zeb1 (zinc finger E-box binding homeobox 1)
